# RNA polymerase II CTD heptapeptide repeat kinase activity

Organism: Macaca mulatta
Source: Gene Ontology annotations
Aspect: molecular function
Evidence codes: IBA biological aspect of ancestor; IEA electronic annotation

Catalysis of the reaction: ATP + RNA polymerase II large subunit CTD heptapeptide repeat (consensus YSPTSPS) = ADP + H+ + phosphorylated RNA polymerase II.

Genes annotated directly (4):
- CDK9 (cyclin dependent kinase 9): enables, IEA; IBA
- CDK7 (cyclin dependent kinase 7): enables, IBA; IEA
- CDK12 (cyclin dependent kinase 12): enables, IEA; IBA
- CDK13 (cyclin dependent kinase 13): enables, IBA; IEA

Genes annotated directly: enables, IEA (6):
CCNK CDK1 CDK11 CDK8 DYRK1A MAPK1

Identifier: GO:0008353
Synonyms: RNA polymerase II carboxy-terminal domain kinase activity
Parent terms: is a protein serine/threonine kinase activity; is a RNA polymerase II CTD heptapeptide repeat modifying activity
Child terms with annotated genes: RNA polymerase II CTD heptapeptide repeat S2 kinase activity (1); RNA polymerase II CTD heptapeptide repeat S5 kinase activity (2)
